Organism: Drosophila melanogaster
Source: FlyEnrichr library GO Biological Process 2018
Set type: genes annotated to a Gene Ontology biological process

Genes (41):
Gnpat, pdgy, CG14130, ACOX1, Acsx2, CG8834, Acsx1L, CG4563, bgm, CG3961, mino, Fatp3, Acsf3, beg, CG16935, Acsl, AdipoR, Fatp1, Acsx1R, CG6432, CG5568, CG4830, Fatp2, scu, AcCoAS,
CG9993, CG17999, CG6178, hll, Acsf2, Acat1, ND-ACP, Acsx4, Fa2h, SREBP, Acsx3, CG5265, whd, ATPCL, e, Lpin

Set: fatty acid metabolic process (GO:0006631)
